GOBP_NATURAL_KILLER_CELL_DIFFERENTIATION
Homo sapiens, MSigDB 2026.2.Hs, GO biological process

natural killer cell differentiation

Exact source: GO:0001779

Members (14):
ZBTB1, GAS6, TOX, PIK3CD, RABL3, RASGRP1, PRDM1, AXL, ZNF683, PTPRC, KAT7, NFIL3, PBX1, SLAMF1
